Gene list: jag1
Organism: Homo sapiens
Source: Harmonizome dataset GeneRIF Biological Term Annotations
Set type: biological term
Association: gene-biological term associations from literature-supported statements describing functions of genes
Measurement: association by literature curation
jagged 1. The jagged 1 protein encoded by JAG1 is the human homolog of the Drosophilia jagged protein. Human jagged 1 is the ligand for the receptor notch 1, the latter a human homolog of the Drosophilia jagged receptor notch. Mutations that alter the jagged 1 protein cause Alagille syndrome. Jagged 1 signalling through notch 1 has also been shown to play a role in hematopoiesis. [provided by RefSeq, Jul 2008] (NCBI Entrez Gene Database, 182)

Genes (16):
- KDM4C (lysine demethylase 4C)
- WNT1 (Wnt family member 1)
- NOTCH2 (notch receptor 2)
- MIR34A (microRNA 34a)
- MIR21 (microRNA 21)
- JAG2 (jagged canonical Notch ligand 2)
- JAG1 (jagged canonical Notch ligand 1)
- CCND1 (cyclin D1)
- TGFB1 (transforming growth factor beta 1)
- DLL4 (delta like canonical Notch ligand 4)
- ABCB4 (ATP binding cassette subfamily B member 4)
- ABCB11 (ATP binding cassette subfamily B member 11)
- ATP8B1 (ATPase phospholipid transporting 8B1)
- JAK1 (Janus kinase 1)
- BACE1 (beta-secretase 1)
- NOTCH1 (notch receptor 1)
